Phenotype: resistance to chemicals: increased (CMB4563)
Species: Saccharomyces cerevisiae S288C
Database: Saccharomyces Genome Database phenotype annotations
Parent terms: is a resistance to chemicals: increased

Genes whose perturbation gives this phenotype (2):
- TOR1 (phosphatidylinositol kinase-related protein kinase TOR1): unspecified, classical genetics, partial reduction in toxicity of CMB4563, an ATP-competitive small molecule PMID:29895620
- TOR2 (phosphatidylinositol kinase-related protein kinase TOR2): unspecified, classical genetics, strong reduction in toxicity of CMB4563, an ATP-competitive small molecule PMID:29895620
